# SOX18 (SRY-box transcription factor 18)

Organism: Homo sapiens
Source: ChEA3 tissue library, urinary
Content: genes co-expressed with the factor in samples of this tissue

Co-expressed genes (300):
EXOC3L2 TNFSF12 KANK3 NHERF2 CDK2AP2 C1QTNF5 SH2D3C AC255361.1 RAMP3 SOD3 SEMA3G CASKIN2 SERF2 MT-ND3 CYS1 PCSK1N EMX1 CNPPD1 FAM167B TMEM88 CRIP2 TMEM204 SLC43A2 ABI3 VPS37D
AMN EXOC3L1 CDKN1C PTGER1 PRR35 ENG EGFL7 NUCB1 GLIS2 HPN ISCU FN3K OAF CST3 FXYD2 C8orf82 APOE RASIP1 IGFBP4 CDIPT CCDC106 GIMAP7 FCGRT VASN TRPV4
ATP6V0C ZDHHC1 RNASEK MIR1199 UBXN6 SPHK2 NHLRC4 SYNPO RAB11FIP3 VAMP5 PALM RP11-736N17.9 MRPL34 RNF5 GIMAP1 MACROD1 SLC45A1 IMPA2 SMIM24 KLF2 SMPD1 PFN3 PKIG SLC2A4RG GJA4
RNH1 ESAM AC009014.3 ANTKMT RNASE1 MRPL41 DMTN EVA1B RP5-1187M17.10 TCTA TOLLIP COL18A1 TUSC1 GLTPD2 CHST13 SMTNL2 SIGIRR RTL8C TRIM50 ARL8A PTH1R VEGFB CX3CL1 TRIM8 CXCL14
RGCC PGAP6 BRI3 STPG3 LMO2 NAGLU TMEM176A ADAMTSL2 BX842568.1 SORBS3 HSD11B2 MAP1LC3A FAM50B MCRIP2 PLVAP C16orf86 PDZK1IP1 CYB5R3 SLC34A3 DECR2 GNG7 RILP CSDC2 HSPA12B SOCS1
NAT8 TOM1 CTSF CDHR5 TST DNAL4 PRR5 SPNS2 TSPAN9 HLA-E TMEM86A TSPAN18 LRRC32 AVP TMEM205 OGDHL CBX7 ACSS1 BCKDHA OGDH LIMS2 COX8A NAPA RAMP2 SLC25A42
HNF1A CDH16 FAM89B ADGRG5 GIMAP6 CD8B2 ACOT2 SDF4 BIN1 RAB3IL1 ANPEP PDLIM2 TRIM47 VWA1 ALDH4A1 SLC12A3 DNPH1 FAM222A PEPD PTGDS ACADS SLC5A2 BCAM GIMAP4 PRODH2
RENBP C1orf115 ARHGEF15 FCN3 CHCHD10 AQP1 TMEM150A SLC7A8 HSD17B14 ECHDC3 PPP1R16B EFHD1 SLC22A12 ESPN GADD45B MARCHF2 GALNT18 RAB17 NDUFAF3 CLCNKB ESRRA PIGQ CIDEB DUSP9 ACO2
ECI1 RAB11B PDE2A MAP3K11 HLA-DRB3 AGMAT THY1 PRX SERPINF2 HDHD3 PRAP1 RAB11FIP5 RABAC1 AP2A2 TNFSF13 FKBP2 LYPLA2 USH1C PLEKHO2 FAHD1 ECHS1 SCRN2 GHDC FIS1 HDAC11
SLC25A6 RHOB DHRS4 SLC22A11 MT1G SLC66A2 HABP4 SLC39A5 ALDOB LDHD SLC39A4 ECH1 SLC67A1 ASS1 PDK2 CDIP1 CLEC3B ASPDH HOGA1 DUSP15 RGN GIMAP1-GIMAP5 SH3TC1 TMEM82 TCF15
HPS1 IGFALS SLC22A6 TPGS1 SNTA1 PPP1R16A SLC34A1 ALKBH7 AVPR2 DLL4 CLDN5 UBTD1 KHK TCN2 NDUFV1 ROGDI RBP5 ZNF358 ACP5 TAMALIN AMDHD2 SLC39A13 ALAD RNF208 QDPR
NHERF4 PARP10 AUH UMOD FOLR1 TBC1D13 GATM FAM151A ACY3 MOSPD3 KIFC3 LLGL2 FBXL15 NRROS TEKTIP1 TEK HYAL2 CADM4 MTHFS MIOX NR1H2 CRYL1 NOTCH4 ADM2 CISD3
